GO0016568 chromatin modification
Homo sapiens, miEAA, miRWalk GO mature

microRNAs (132):
hsa-let-7a-5p hsa-let-7b-5p hsa-let-7c-5p hsa-let-7d-5p hsa-let-7e-5p hsa-let-7g-5p hsa-miR-1-3p hsa-miR-100-5p hsa-miR-101-3p hsa-miR-103a-3p hsa-miR-106b-3p hsa-miR-106b-5p hsa-miR-107 hsa-miR-10b-5p hsa-miR-122-5p hsa-miR-1226-3p hsa-miR-1229-3p hsa-miR-124-3p hsa-miR-125b-5p hsa-miR-126-3p hsa-miR-1260b hsa-miR-128-3p hsa-miR-1296-5p hsa-miR-1301-3p hsa-miR-130b-3p
hsa-miR-130b-5p hsa-miR-132-3p hsa-miR-140-5p hsa-miR-141-3p hsa-miR-142-3p hsa-miR-145-5p hsa-miR-148a-3p hsa-miR-148b-3p hsa-miR-149-5p hsa-miR-151a-3p hsa-miR-152-3p hsa-miR-155-5p hsa-miR-15a-5p hsa-miR-15b-5p hsa-miR-16-5p hsa-miR-17-3p hsa-miR-17-5p hsa-miR-181a-5p hsa-miR-181b-5p hsa-miR-182-5p hsa-miR-185-5p hsa-miR-186-5p hsa-miR-18a-3p hsa-miR-192-5p hsa-miR-193b-3p
hsa-miR-194-5p hsa-miR-196a-5p hsa-miR-197-3p hsa-miR-200b-3p hsa-miR-200c-3p hsa-miR-203a-3p hsa-miR-204-5p hsa-miR-20a-5p hsa-miR-21-5p hsa-miR-210-3p hsa-miR-214-3p hsa-miR-215-5p hsa-miR-218-5p hsa-miR-221-3p hsa-miR-222-3p hsa-miR-224-5p hsa-miR-23a-3p hsa-miR-24-3p hsa-miR-25-3p hsa-miR-26a-5p hsa-miR-26b-5p hsa-miR-27a-3p hsa-miR-27b-3p hsa-miR-28-5p hsa-miR-296-3p
hsa-miR-29a-3p hsa-miR-29b-3p hsa-miR-301b-3p hsa-miR-302b-3p hsa-miR-30a-5p hsa-miR-30b-5p hsa-miR-30c-5p hsa-miR-30e-5p hsa-miR-32-5p hsa-miR-320a-3p hsa-miR-324-5p hsa-miR-326 hsa-miR-328-3p hsa-miR-331-3p hsa-miR-335-5p hsa-miR-33a-5p hsa-miR-340-5p hsa-miR-342-3p hsa-miR-34a-5p hsa-miR-3620-3p hsa-miR-374b-5p hsa-miR-375-3p hsa-miR-378a-5p hsa-miR-421 hsa-miR-424-3p
hsa-miR-449a hsa-miR-449b-5p hsa-miR-454-3p hsa-miR-484 hsa-miR-491-5p hsa-miR-503-5p hsa-miR-504-5p hsa-miR-505-3p hsa-miR-505-5p hsa-miR-590-3p hsa-miR-615-3p hsa-miR-652-3p hsa-miR-671-5p hsa-miR-7-5p hsa-miR-708-5p hsa-miR-744-5p hsa-miR-760 hsa-miR-766-3p hsa-miR-769-3p hsa-miR-769-5p hsa-miR-874-3p hsa-miR-877-3p hsa-miR-877-5p hsa-miR-92a-3p hsa-miR-92b-3p
hsa-miR-93-3p hsa-miR-93-5p hsa-miR-935 hsa-miR-940 hsa-miR-96-5p hsa-miR-98-5p hsa-miR-99a-5p
